Organism: Homo sapiens
Source: ChEA3 tissue library, cervix
Content: genes co-expressed with the factor in samples of this tissue

Co-expressed genes (300):
RP11-1212A22.1, SBNO2, HDAC7, SH3TC1, NBEAL2, ARHGEF10L, AGRN, RAI1, EVPL, ARRDC1, TCIRG1, PKD1, MAPK8IP3, RELT, EGLN2, PLEKHG4, MELTF, KMT2B, TEPSIN, BCAR1, PCNX3, DGKZ, GTPBP1, SCRIB, GOLGA2P7,
PLXNA1, DGKQ, PLXNB1, TP53I13, ABHD17A, PARP10, PRMT2IP, TNRC18, HELZ2, SACK1H, MED15, CAPN15, SLC12A9, WDR81, RP11-152F13.13, ARHGAP45, LIME1, CORO7, TBC1D10C, OPLAH, RPL23AP23, DENND4B, MROH1, FAAP100, ENGASE,
SACK1G, CPSF1, ARAP1, SBF1, NLRC5, HCFC1, MTA1, MLLT6, TMEM201, ZBTB7B, UNC13D, KCNC4, TMEM184A, SPNS2, ZNF276, RP11-8L18.3, MAP3K6, PKD1P5, ARID1A, RNF123, FBXL19, AP5Z1, RRP7BP, ZC3H3, FAM53B,
RP11-958N24.1, PRRC2A, WI2-89927D4.1, ERBB2, TMEM63A, CAPN10, KDM4B, RNF207, LMF2, ARHGAP23, GIGYF1, SLC75A1, TRAPPC10, CUL9, AP5B1, MGRN1, HSPG2, WDR90, CYBC1, TYK2, GAK, RECQL4, MIB2, D2HGDH, SLC7A1,
SLC1A5, JAG2, FHIP2B, CICP14, RUSC2, CIC, HSF1, EEIG1, FRMD8, GSDMD, TELO2, FCSK, MAN2C1, TRAPPC12, GTF2IP13, HGS, TMC6, ATAD3B, BRD1, SLC12A4, ARMC5, DAGLA, GPAA1, NPHP4, ZNF687,
WASH6P, SLC39A13, EP300, EME2, BAIAP2, TONSL, ARHGAP27, SIPA1, GOLGA2P10, PNKP, SGSH, SZT2, NOTCH1, CELSR1, KIFC3, ZNF592, TNK2, NDOR1, MAPK15, REXO1, RHPN1, E4F1, FOXK1, SNRPGP18, SDHAP2,
CEP170B, ADCK5, EP400, FLYWCH1, CARNS1, CROCC, MPRIP, POLM, SGSM2, GRK6, SPPL2B, HEXD, SLC26A11, INTS1, RP11-451F14.1, ASPG, AARS2, ZNF598, KMT2D, MRTFA, PPP1R12C, CIMAP1B, TYMP, H3C2, GLI4,
TLE3, BRD2, ZDHHC8, KLHDC4, EML3, ALS2CL, HDAC10, PDXK, ACSF3, FOXK2, N4BP3, BCR, MAU2, TSC2, SUN2, IFITM5, MIGA2, DHX34, SPEN, INPP5E, ARHGEF17, ASPSCR1, TAF1C, RP11-822E23.6, HIC2,
ZNF316, NTN3, ABTB2, ZNF512B, RUSC1, SLC4A2, HES4, CTDSP1, DGAT1, FBXO31, CCDC85C, LRRC14, TNPO2, ZBTB12BP, ESRP2, LLGL2, ABCB8, FBXO46, TBL3, AMN, CSPG4P12, SH3GLB2, TUBGCP6, PRAP1, SLC49A3,
BICDL2, KLC2, IDUA, NCAPH2, ABCA7, SLC26A1, VAC14, RHOT2, RP1-34B20.21, XRCC3, CRIPTOP6, CDK10, DUS1L, PDLIM7, PLEKHG3, CHTF18, RP11-216M21.1, TMEM132A, TAP2, GMPPB, SMPD4, CLUH, SLC22A25, RP11-613E4.5, CA15P1,
BRD7P4, MAML1, RP11-98J23.2, DOCK6, FANCA, JRK, MUC20, BRAT1, C19orf25, DUSP7, MZF1, PLEKHN1, POU5F1P4, MICALL2, TRMT61A, MAP3K11, AJM1, RABL6, ARHGAP4, PKMYT1, RP11-759F5.1, BOP1, TCF3P1, TRAF4, FBF1,
RNPEPL1, MYL5, CASZ1, H4C11, RP11-592P9.3, KRABD3, MIIP, BAHD1, PRRC2B, PITPNM1, PIEZO1, CORO1B, C1orf159, ZFTRAF1, PPP1R16A, CAMTA2, LIMD1, ARHGEF19, LRCH4, WDR24, NAPRT, SEC16A, H2AC20, DUOX1, ADAM32

Transcription factor: TET3 (tet methylcytosine dioxygenase 3)
